# BAK1

Organism: Homo sapiens
Source: miEAA, NPInter mature

microRNAs (11):
hsa-miR-1184, hsa-miR-29a-3p, hsa-miR-1321, hsa-miR-106a-3p, hsa-miR-409-3p, hsa-miR-765, hsa-miR-185-3p, hsa-miR-29b-2-5p, hsa-miR-29c-3p, hsa-miR-1226-3p, hsa-miR-3173-3p
